NCI-H1688
Homo sapiens, Harmonizome dataset COSMIC Cell Line Gene Mutation Profiles

disease: carcinoma; classic small cell lung cancer (Cell Line Ontology, CLO_0008011)

Set type: cell line
Association: gene-cell line associations by mutation of gene in cell line
Measurement: gene mutation by data aggregation

Genes (718):
F13A1 BCL11A CYRIA PDE4D ANGPT4 GRK7 PLEC GABRR2 CNTNAP5 GHITM RGS9 RET ADAMTSL4 CACNA2D2 HADHB ODF2L UNC80 EXD3 MAFA ZYG11A PYCR1 NCAPD3 GDF3 SNAPC4 ACSS3
ASB14 ELMO1 SLC25A53 NDUFB10 TEX13A PTCD2 LRPPRC NUP210L CCDC40 SH3PXD2A NPR1 ACKR1 HCRTR1 CBLB SACS SLC4A3 RTF2 PTCH1 PCDHAC1 MROH2B OR2T3 FAT4 MMP17 FOLR3 ZNF142
ELL3 GALNT15 PAPPA2 DZIP3 UROC1 ADCY8 TMEM132C SLC13A1 RAB3GAP2 FHDC1 COL22A1 PLA2G4A TCF19 ALPK3 SLC25A12 LUC7L OSGEP SLAMF1 PTEN VAV1 MACC1 COL24A1 ACSBG2 TEX19 APOB
HCAR2 ZNF99 TIMP4 GDF6 ADAMTS13 CRACD PRAMEF2 KIAA1671 PHLPP1 XPO5 NMRK1 NR2C1 AKAP13 METAP1D PPP2R3A OR9G4 SERPINA4 HACE1 BCL11B XKR7 SEC23IP S100A7P3 CCND3 ANXA10 HCN3
RASGRF1 CSMD3 CLASP2 SURF2 DTX1 ATXN3 NIPBL PCDHGA5 KCMF1 KCNG1 NELL2 ZNF521 KDR DNAH7 CPNE7 GRIA2 OR1L6 TNFRSF10A COL19A1 SELPLG H3-5 DOCK1 SIGLEC12 ADAM15 RNF186
LSP1 PRPF3 IVNS1ABP TYK2 ADGRA1 CACHD1 NCKAP5 MPZ CHD5 ZNF100 MUC12 OR9Q2 PLCH1 PIGT NCOR2 TP53 WDR41 FASTKD5 CEP290 USH2A ATP10A SHROOM2 ABCB11 USP13 ADGRL4
TEP1 PLPPR5 YES1 SPTA1 OR6Y1 UGT3A1 KIF26A PTCHD3 CFAP74 PSME4 ADGRG4 TXNDC17 SNAP47 LMNTD1 LRRN4CL GPN2 YTHDC1 DNAJC27 MAGI2 EGR2 PGAP6 PYHIN1 OVCH1 ABLIM2 CACNA1B
OR2L3 CYP24A1 KLHL12 ITSN2 IRGC CPN2 RALYL PTPRH CCT8L2 ZFHX3 FA2H ABCA13 B4GALNT4 DPY19L1 ERGIC2 OR4C13 DARS1 OR5H6 LILRA6 FOXJ1 RIMS2 TRPV3 FRG2C STOML3 UQCC1
UNC45B MACF1 GGNBP1 HCN1 COL6A3 LPAR5 INSRR ABLIM1 EVC SFSWAP THRA PLXND1 MED12L NBPF14 AFF2 TRANK1 HJV ZNF77 BPIFB6 SOX6 PRKACA CDKL2 LMOD1 EFNA1 POTEH
NBR1 SALL3 BOD1L1 CYP11B1 PHIP AJAP1 YIPF7 PLCZ1 ATP6V0D2 MAP2K3 MYH14 POU5F2 LRG1 LYSMD4 PTPN3 AIFM3 NPBWR2 SSRP1 A2M PCDHGA10 COL8A1 NOS1 MUC2 TFAP2D NAALADL2
SCN7A SPO11 ZNF493 VCAN SPINK9 ZNF536 TNXB AP3B1 PDE4DIP FRAS1 AKR1C4 PNPO LAMA1 MYH3 ZBTB24 F9 DZIP1L PLCB1 LAMA2 GALNT5 STING1 ZNF675 ST14 ADCY5 OR4C16
CA9 NGEF OR14I1 ZIC1 ATP11C PLEKHG7 CCDC74B DAPK2 PIBF1 SETD2 TAS2R16 OR4K1 CLEC17A IQGAP2 PARP14 TDRD9 KRT40 SLC24A2 FLNA RGPD1 SHISA3 KCNH7 PDP2 COL3A1 TTN
BEND4 SLC5A10 HIP1R POLL TCIRG1 RETSAT ADAMTS5 POGZ MSS51 CMYA5 SLCO1B1 DCHS2 DICER1 TBC1D1 USP42 FCN2 PREX1 TMEM132D SLC44A5 TTC23 MYH9 GALNT8 GLP1R COL4A1 EFCAB6
SH2D5 KIF21A FANCA OTOG DBH TAF5L MMP16 PCF11 SMARCAD1 NTF3 DGKA IL2RA ZFAND2B OR10Q1 TG PEBP4 FAM171A2 PAOX CORO6 SACK1H PPFIBP2 B3GNT1 FAM47B C1S FRMPD1
MSANTD4 DMRTC2 SERPINA10 LRRIQ1 BTNL9 DSCAML1 IRF1 CRHR1 MUC4 CALCRL NOX3 OR8K3 DOCK2 PCDH10 MAPK7 BRD7 RIPK2 SERPINA12 SLC45A2 MCTP1 MMEL1 ABCC8 TBC1D10B TAF15 BLTP1
APCDD1 OGDHL HCLS1 LCAT P2RX7 RYR2 MUC16 SYT16 SDC4 TTI1 MYH15 KEAP1 TTC28 KIAA1755 RASGRP1 ITGAX OR2T4 MEF2D KIDINS220 NPHP4 RAB3IP ICA1L ITGAD CYTH2 PBRM1
GTF3C1 MPEG1 DRGX PAX8 VPS13C STAB2 OFCC1 KHSRP MED4 IL23R LCE1E OR5F1 BNC1 ZBTB21 GUCY1A2 RTL1 FYTTD1 RALGPS1 WSB2 ZBTB38 PGM2 OAF EFHC1 KCTD3 PPFIA3
AGL KIR3DX1 GLIPR1L2 ARHGEF15 FAM135A SGCD RAB21 MRPL37 OR5B3 GUCY2C ATP1A2 FBXO21 OR2B11 BHMT TOMM70 DCDC1 RPP14 GATAD2B OR8K5 TBCD FAM124B PATL1 IRAK3 SH2D1B EBPL
KLHL5 USP33 PIK3R5 LRBA SCUBE2 SLC8A3 SYNE3 KIR2DL3 SLC6A12 PAAF1 FLRT2 PCNX1 MYH4 UNC79 ST3GAL3 ABCC3 FANCM MAP3K10 RBM25 PIK3CA MIDN TRPM2 SCAMP4 APOBEC3B TBC1D30
DPY19L2 TLL1 PGR KIF4B ARMC1 OR2H1 SGIP1 FLII INPP5E COL14A1 INPP5K GRIN2B PTPRD NIPSNAP3A RNF157 SARM1 BAZ1A ATRN CFAP58 NSRP1 ZFPM2 CNTNAP3B BAZ1B MAP3K14 COL5A2
LCORL KIFC1 PREX2 ZNF624 SELP FAM204A PCSK6 DCAF8L1 TDRD5 SDK1 OR8A1 SH2D2A ICE1 SPRYD3 CLCNKA XDH NBEAL1 CASP7 CCDC66 ZNF79 LRP4 ADGRL3 EPHB3 SENP7 DBX1
NAP1L6P SACK1C ONECUT1 ERBB2 ST6GALNAC5 XAB2 SIGLEC10 DNAH17 PDE8B METTL9 MXRA5 OR5T3 GLB1L3 FREM3 ELMO2 KRTAP5-6 KCNH4 KIF24 RGPD3 ADGRF2P CROCC SIRPA DCHS1 FMN2 SYNDIG1
KMT2C SEC14L5 USP44 SLC39A11 IL20RA KRTAP10-6 LDB2 SI PRG2 KRT1 SNAP25 NOP58 RSPO2 TIAM2 VIT DOCK3 WDR7 IL16 CAB39 DPP6 PRKAG2 RTN1 STAT3 ZNF326 TNIP2
TESK1 FBLN7 CACNA2D3 OR6B3 PCDH7 CDH24 ZNF592 DEUP1 ZFHX4 ADCY9 INO80D DGKB CLDN3 GNB1 LCE2B PLXNA4 MMRN1 ARHGAP36 ATAD2B TENM2 SIM2 OAZ3 RIMS1 R3HDM1 LRRC71
OR1L1 ACTRT2 TNR B4GALT6 OR9I1 RANBP2 MAGEE2 CCBE1 MCM5 GATA6 PRX TSPAN19 ZHX3 ANKRD30A PKP1 MICB ZC3H15 MAP4K2 RNF20 UGT1A7 CCNT2 DYSF NLN ZNF546 LRRFIP2
TMPRSS13 TENM4 OR5H15 BPTF MIS18BP1 WDR33 MIA3 TNFRSF9 REG1A PLA2G2A RGS11 EIF4E1B POTEC ABCC11 TNS4 NT5DC3 MAG ZC3H14 TNN HLTF TMEM237 OR6K3 GP2 DTNA IGSF10
CASR TMEM151A COL18A1 CYTH4 THSD7A AHNAK2 NRXN3 TACR2 ACAN NBN EIF3B AVPR1A NEUROD1 PKNOX2 RUNX1T1 CACNA1S FER1L5 SSTR5 SPNS1 DYRK4 OC90 SLC12A3 RTTN OSBPL5 SLC22A20P
DCLRE1A FCRL3 ARAP1 PPP1R9A MDC1 NRAP ADAMTS12 GALNT9 UGT2B10 TNS3 MOCS3 HTR3A MAT1A ITGA9 ELF2 SEL1L CD248 OR11H1 ZP4 SUZ12 FAR2 LGMN HAPLN1 CC2D1B PDXDC2P-NPIPB14P
ARFIP1 KCNJ4 ERN2 MTHFD1 TIAM1 IQSEC1 FARSB USP47 WSCD2 NRXN1 HKDC1 H19 LCTL DNTTIP2 ZPBP MYH2 EYS CDH10
